Organism: Sus scrofa
Source: Gene Ontology annotations
Aspect: biological process
Evidence codes: IEA electronic annotation

Genes annotated directly (1):
- SCN11A (sodium voltage-gated channel alpha subunit 11): involved in, IEA

Further genes annotated to more specific terms (3):
- CHRNA3 (cholinergic receptor nicotinic alpha 3 subunit)
- BDKRB1 (bradykinin receptor B1)
- PGR (progesterone receptor)

GO term: micturition
The regulation of body fluids process in which parasympathetic nerves stimulate the bladder wall muscle to contract and expel urine from the body.
Identifier: GO:0060073
Synonyms: urination; urine voiding
Parent terms: is a renal system process; is a excretion
Child terms with annotated genes: synaptic transmission involved in micturition (1); smooth muscle relaxation of the bladder outlet (2)
